Organism: Canis lupus familiaris
Source: Gene Ontology annotations
Aspect: biological process
Evidence codes: IBA biological aspect of ancestor; IEA electronic annotation

Genes annotated directly (4):
- AGPAT5 (1-acylglycerol-3-phosphate O-acyltransferase 5): involved in, IBA; IEA
- LCLAT1 (lysocardiolipin acyltransferase 1): involved in, IBA; IEA
- LPGAT1 (lysophosphatidylglycerol acyltransferase 1): involved in, IEA
- MBOAT7 (membrane bound O-acyltransferase domain containing 7): involved in, IEA

GO term: phosphatidylinositol acyl-chain remodeling
Remodeling the acyl chains of phosphatidylinositol, through sequential deacylation and re-acylation reactions, to generate phosphatidylinositol containing different types of fatty acid acyl chains.
Identifier: GO:0036149
Synonyms: phosphatidylinositol acyl-chain remodelling
Parent terms: is a phosphatidylinositol metabolic process
